Gene set: MP:0005385 cardiovascular system phenotype
Species: Mus musculus
Database: Enrichr library MGI Mammalian Phenotype 2017
Set type: genes associated with a phenotype

Genes (29):
- Scarb1 (scavenger receptor class B, member 1)
- Paqr6 (progestin and adipoQ receptor family member VI)
- Aif1 (allograft inflammatory factor 1)
- Ampd1 (adenosine monophosphate deaminase 1)
- Atp6v0a1 (ATPase, H+ transporting, lysosomal V0 subunit A1)
- Bbs5 (Bardet-Biedl syndrome 5)
- Far2 (fatty acyl CoA reductase 2)
- Gja8 (gap junction protein, alpha 8)
- Htr1f (5-hydroxytryptamine (serotonin) receptor 1F)
- Kcnh3 (potassium voltage-gated channel, subfamily H (eag-related), member 3)
- Gjc1 (gap junction protein, gamma 1)
- Tmem100 (transmembrane protein 100)
- Ltbp2 (latent transforming growth factor beta binding protein 2)
- Slc2a2 (solute carrier family 2 (facilitated glucose transporter), member 2)
- Abca7 (ATP-binding cassette, sub-family A member 7)
- Ptpn12 (protein tyrosine phosphatase, non-receptor type 12)
- Lrp1 (low density lipoprotein receptor-related protein 1)
- Septin5 (septin 5)
- Arrb1 (arrestin, beta 1)
- Trip13 (thyroid hormone receptor interactor 13)
- Ap4e1 (adaptor-related protein complex AP-4, epsilon 1)
- Sgip1 (SH3-domain GRB2-like (endophilin) interacting protein 1)
- Grtp1 (GH regulated TBC protein 1)
- C9 (complement component 9)
- Nin (ninein)
- Casq2 (calsequestrin 2)
- Ube2g1 (ubiquitin-conjugating enzyme E2G 1)
- Nagk (N-acetylglucosamine kinase)
- Myorg (myogenesis regulating glycosidase (putative))
